# multiple organ failure; multiple trauma; sepsis; systemic infection

Organism: Homo sapiens
Source: Harmonizome dataset GAD Gene-Disease Associations
Set type: disease
Association: gene-disease associations curated from genetic association studies
Measurement: genetic association by data aggregation from genome-wide association and other genetic association studies

disease cluster belonging to disease group infection (Genetic Association Database)

Genes (8):
CXCL8, IFNG, IL10, IL1A, IL1B, IL4, IL6, TNF
